Organism: Xenopus laevis
Source: Alliance of Genome Resources disease annotations
Evidence codes: IEA electronic annotation

Associated genes (3):
- cnga3.L (cyclic nucleotide gated channel alpha 3 L homeolog): implicated via orthology, IEA based on CNGA3 (Hsa)
- cnga3.S (cyclic nucleotide gated channel alpha 3 S homeolog): implicated via orthology, IEA based on CNGA3 (Hsa)
- cngb3.L (cyclic nucleotide gated channel beta 3 L homeolog): implicated via orthology, IEA based on CNGB3 (Hsa)

Further genes annotated to more specific terms (6):
atf6.L, atf6.S, gnat2.S, opn1lw.L, pde6h.L, pde6h.S

Disease: achromatopsia
A color blindness that is characterized by a congenital cone color vision disorder, the inability to perceive color and to achieve satisfactory visual acuity at high light levels has material basis in autosomal recessive inheritance.
Identifier: DOID:13911
Synonyms: ACHM; monochromatism
Parent terms: is a color blindness
Child terms with annotated genes: blue cone monochromacy (1); achromatopsia 6 (2); achromatopsia 2 (2); achromatopsia 3 (1); achromatopsia 7 (2); achromatopsia 4 (1)
